# GOBP_STRIATED_MUSCLE_ATROPHY

Organism: Mus musculus
Source: MSigDB 2026.2.Mm, GO biological process

striated muscle atrophy

Members (6):
- Myog (myogenin)
- Asb2 (ankyrin repeat and SOCS box-containing 2)
- Actn3 (actinin alpha 3)
- Mstn (myostatin)
- Gsn (gelsolin)
- Cflar (CASP8 and FADD-like apoptosis regulator)

Exact source: GO:0014891
